Organism: Schizosaccharomyces pombe
Source: Gene Ontology annotations
Aspect: biological process
Evidence codes: IC inferred by curator; IMP mutant phenotype; ISO sequence orthology

Genes annotated directly (6):
- cdc1 (DNA-directed DNA polymerase delta subunit Cdc1): involved in, IC PMID:9326594
- cdc27 (DNA polymerase delta subunit Cdc27): involved in, IC PMID:9326594
- cdc6 (DNA-directed DNA polymerase delta Cdc6): involved in, IMP PMID:22144917; IMP PMID:25664722
- cdm1 (DNA polymerase delta subunit Cdm1): involved in, IC PMID:9326594
- pcn1 (DNA polymerase delta processivity factor): involved in, IMP PMID:28481910
- SPOM_SPCC737.07C (DNA polymerase alpha-associated DNA helicase A): involved in, ISO

GO term: mitotic DNA replication lagging strand elongation
Any lagging strand elongation that is involved in mitotic cell cycle DNA replication.
Identifier: GO:1903459
Synonyms: lagging strand elongation involved in DNA replication involved in S phase involved in mitotic cell cycle; lagging strand elongation involved in DNA replication involved in S-phase involved in mitotic cell cycle; lagging strand elongation involved in mitotic DNA replication; lagging strand elongation involved in mitotic nuclear cell cycle DNA replication
Parent terms: is a lagging strand elongation; is a DNA strand elongation involved in mitotic DNA replication
